# abnormal choroid melanocyte morphology

Organism: Mus musculus
Source: Mouse Genome Informatics, Mammalian Phenotype annotations of single-gene genotypes

any structural anomaly of the cells that produce pigment in the choroid

Genes whose perturbation gives this phenotype (1):
- Ece1 (endothelin converting enzyme 1): Ece1<tm1Reh>/Ece1<tm1Reh> PMID:9449665

Further genes annotated to more specific terms (3):
Dtnbp1, Kxd1, Pmel

Identifier: MP:0010191
Parent terms: is a abnormal melanocyte morphology; is a abnormal choroid pigmentation
Child terms with annotated genes: abnormal choroid melanin granule morphology (3)
